# DPF3 (double PHD fingers 3)

Organism: Homo sapiens
Source: ChEA3 tissue library, fibroblast
Content: genes co-expressed with the factor in samples of this tissue

Co-expressed genes (300):
MTHFD2P1, EFR3B, DCUN1D3, C16orf54, SULT1A1, ZNF578, TIMM50, PGBD4, ELAVL3, PCDH17, FGF18, BCDIN3D, DPP6, RP5-994D16.11, GRM3, HMGN1P14, LRRC37A, RHD, CELF4, GPR35, CFAP157, RP11-43P5.1, STRIP2, PTGIR, TRIM72,
SCUBE1, ZNF268, PPM1N, PPIL6, RP11-113I24.1, HAUS5, FMR1, MPZL3, GPR85, RP11-334E6.2, RP11-93O17.2, MARVELD3, FBXL17, DAW1, FGF8, KIAA1210, PCDHB1, ZNF333, RP11-503N18.5, MYOG, EMX2, FBXO48, CNKSR2, STK31, MS4A2,
ZSWIM1, SLC25A48, AMER3, TOX4, MIA2, DNASE1, CNR2, GPLD1, LMO3, MON1B, USF1, LLNLF-187D8.1, RP11-473P24.2, KCNJ3, U2AF1L4, TIPE1, ALG14, LYPD4, ZNF652, LRRC4C, RPS3AP46, LTB4R, SFI1, RSRC1, MDGA2,
ITGAX, ERCC4, KCNMB1, HNRNPA1P54, SENP2, SDC3, GPATCH2, TRIM41, CACNA1E, ACSF3, CD226, CCR4, TNFRSF13C, TRPM4, SLC26A4, RAB12, BTBD7P1, HLA-DQA1, LANCL3, ZNF397, CD3G, ADNP, CACNA1A, LGI1, SYT14,
DR1, TIAL1, GDPGP1, ZDHHC15, ZNF70, SLITRK4, SPATA17, HIF3A, ZNF66, PCDH9, PER2, CDKL1, PDE11A, PDGFA, POU2F3, UBTFL9, AC073055.2, TNFRSF25, SPATA4, PAK3, SAMD12, ARID3A, CYCSP35, SUZ12P1, ABC7-42418200C9.1,
AC083899.1, XKR4, GRIN2A, CTD-2062F14.2, ZNF527, VAMP2, SERAC1, BPNT1, RP11-451G4.2, HNRNPA1P40, OPRK1, ADH6, RPGRIP1, FAM184B, PAX5, IL5RA, RNASEH2B, NIFKP4, SRCIN1, STARD9, ANKRD13D, GCM1, RAD51C, DENND4A, WNT3,
MRPS23, CELF5, METTL16, HINT3, KLHL30, PIGX, LIPH, CCNC, TNIP3, AFMID, ZNF320, ZNF414, ARHGEF26, RREB1, RUNX3, KXD1, PCNX2, ONECUT2, TTC7B, RP11-10O17.1, CHST5, MMACHC, EYA1, SRGAP2B, RP11-354K4.1,
AP1M1, CTD-2369P2.10, ZNF26, KLLN, MS4A10, CAMK2B, SHOX, EMP2, C10orf67, ERBB3, MIGA1, GPALPP1, FGF12, NPFFR1, RSKR, HTATSF1P1, RBM22P2, RP11-38O23.4, DOK2, SSH1, PLD5, MYH7B, KLHL33, ZNF100, TCEANC,
NOG, H2BC26, ZNF778, NEUROD1, ZBTB20, TTC39C, SLC29A4, RAD52, PPARA, CDC42SE2, SHROOM1, KCNJ15, MOGAT3, AC000367.1, RPS6KA6, CCNDBP1, CICP27, CACNG2, EFCAB11, ZNF891, PRCP, FAM110B, HOMER2, MEMO1, RP11-44M6.3,
ICA1L, ANKS1B, OR8B5P, COMMD4, SP110, ELAPOR1, CRPPA, ZNG1E, DAAM1, MAFF, PCDHGB6, NOCT, ZNF506, CASZ1, RP1-34L19.1, MSX1, RGS9, COA6, STAG2, CADM2, AC091493.1, FAR2P1, ZNF284, FOXB1, DSTNP1,
FADS3, TRIM38, ZNF280B, CD47, PAX1, CADPS, ZBTB25, MIX23, FFAR2, ANKS4B, UBTFL11, NKX3-1, SKIDA1, SLITRK1, GPR157, CDKAL1, ASGR1, RBFOX3, CYP3A5, CTSLP2, AHDC1, TMEM41A, NMD3, BTBD9, DCP1A,
DLX6, C4orf36, NPAS3, BTN3A2, PDZD7, AL513523.1, AL513523.2, MIR1915HG, SIX3, NOS1AP, NHLRC2, SCYL3, ZNF688, KB-1980E6.2, PEAK3, GABBR2, STK33P1, SHISA9, PTAFR, KYNU, GPR83, DOCK8, HNF1B, SLC16A10, SYT12
